Organism: Caenorhabditis elegans
Source: Alliance of Genome Resources disease annotations
Evidence codes: IEA electronic annotation

Associated genes (1):
- nphp-4 (uncharacterized protein): implicated via orthology, IEA based on NPHP4 (Hsa), Nphp4 (Mmu)

Disease: nephronophthisis 4
A nephronophthisis that has material basis in mutation in the NPHP4 gene on chromosome 1p36.31.
Identifier: DOID:0111115
Synonyms: juvenile nephronophthisis 4; NPHP4
Parent terms: is a nephronophthisis
